# Runx1 (runt related transcription factor 1)

Organism: Mus musculus
Source: DoRothEA
Confidence scale: A (highest, curated) to E (lowest, predicted from motifs or co-expression)

Confidence A, negative mode of regulation (2):
Mad2l1, Il3

Confidence A, positive mode of regulation (32):
Arhgap10, Csf1r, Fyb1, Hivep3, Il2, Itgax, Itgb2, Klk1, Klk1b1, Klk1b11, Klk1b16, Klk1b21, Klk1b22, Klk1b24, Klk1b26, Klk1b27, Klk1b3, Klk1b4, Klk1b5, Klk1b8, Klk1b9, Lcp2, Lgals3, Mecom, Nfkb1,
Pik3cd, Prkcb, Prkcq, Prr5l, Rorc, Smad3, Spi1
